Organism: Caenorhabditis elegans
Source: Alliance of Genome Resources disease annotations
Evidence codes: IEA electronic annotation

Associated genes (3):
- nhr-166 (Nuclear Hormone Receptor family): implicated via orthology, IEA based on NR1H4 (Hsa)
- nhr-221 (Nuclear Hormone Receptor family): implicated via orthology, IEA based on NR1H4 (Hsa)
- nhr-253 (Nuclear Hormone Receptor family): implicated via orthology, IEA based on NR1H4 (Hsa)

Disease: progressive familial intrahepatic cholestasis 5
A progressive familial intrahepatic cholestasis characterized by autosomal recessive inheritance of intralobular cholestasis with onset in the neonatal period that has material basis in mutation in the NR1H4 gene on chromosome 12q.
Identifier: DOID:0070225
Synonyms: NR1H4 deficiency; NR1H4-RELATED CONDITION; PFIC5
Parent terms: is a autosomal recessive disease; is a progressive familial intrahepatic cholestasis
